# PMC4833098 F3

Organism: Homo sapiens
Source: Enrichr library PFOCR Pathways 2023
Set type: genes read from a pathway figure of a published paper
Resource: https://pfocr.wikipathways.org/

Genes (9):
- ILK (integrin linked kinase)
- UCP1 (uncoupling protein 1)
- FABP3 (fatty acid binding protein 3)
- ACD (ACD shelterin complex subunit and telomerase recruitment factor)
- CPT2 (carnitine palmitoyltransferase 2)
- UBC (ubiquitin C)
- LPL (lipoprotein lipase)
- PLTP (phospholipid transfer protein)
- AQP7 (aquaporin 7)

Study: PMC4833098
